Organism: Gallus gallus
Source: Gene Ontology annotations
Aspect: biological process
Evidence codes: IEA electronic annotation

Genes annotated directly (1):
- HOXA11 (homeobox A11): involved in, IEA

GO term: mesodermal cell fate specification
The cell fate determination process in which a cell becomes capable of differentiating autonomously into a mesoderm cell in an environment that is neutral with respect to the developmental pathway; upon specification, the cell fate can be reversed.
Identifier: GO:0007501
Synonyms: mesoderm cell fate specification
Parent terms: is a cell fate specification; part of mesodermal cell fate commitment
